Organism: Rattus norvegicus
Source: Gene Ontology annotations
Aspect: biological process
Evidence codes: IDA direct assay; IEA electronic annotation; ISO sequence orthology

Genes annotated directly (4):
- Slc18a2 (solute carrier family 18 member A2): involved in, IDA PMID:8860238; ISO
- Slc22a3 (solute carrier family 22 member 3): acts upstream of or within, ISO | involved in, ISO
- Slc29a4 (solute carrier family 29 member 4): involved in, IEA; ISO
- Slc22a2 (solute carrier family 22 member 2): involved in, ISO

GO term: histamine uptake
The directed movement of histamine into a cell, typically presynaptic neurons or glial cells. Histamine is a physiologically active amine, found in plant and animal tissue and released from mast cells as part of an allergic reaction in humans.
Identifier: GO:0051615
Synonyms: histamine import
Parent terms: is a neurotransmitter uptake; is a histamine transport
